# Increased Interferon-Beta Secretion MP:0008564

Organism: Mus musculus
Source: Enrichr library MGI Mammalian Phenotype Level 4 2024
Set type: genes associated with a phenotype
Resource: http://www.informatics.jax.org/

Genes (19):
Atg9a Inpp5d Trim29 Otud3 Ddx19b Dhx58 Usp49 Rnf122 Itgb2 Rnf115 Nlrx1 Cpsf6 Trim13 Pycard Ticam1 Ccdc50 Ddx46 Trim8 Khsrp
